Acrospiroma
Homo sapiens, Enrichr library Rare Diseases AutoRIF Gene Lists

Set type: genes associated with a disease
Resource: https://amp.pharm.mssm.edu/geneshot/

Genes (45):
ABR, AGA, AKT1, ANG, APC, ATF2, BAD, BRAF, CA9, CCNH, CD1A, CD34, CDKN2A, CEACAM5, CKAP4, CRTC1, CRTC3, CSK, CYLD, DDT, EGFR, ERBB4, HP, KRAS, KRT20,
KRT5, MAML2, MIB1, MKI67, NANOG, NODAL, PALM, PAX8, PCNA, PIK3CA, POLE, POU5F1, SCAP, SRI, STAT3, STK11, TCF3, TGFB1, TGFB2, VIM
